Organism: Homo sapiens
Source: CellMarker 2.0
Tissue: Fetal kidney
Condition: normal

Marker genes (7):
- CALCA (calcitonin related polypeptide alpha): experiment (PMID 30789893)
- CCND1 (cyclin D1): experiment (PMID 30789893)
- LHX1 (LIM homeobox 1): experiment (PMID 30789893)
- MACROH2A1 (macroH2A.1 histone): reported as H2AFY; experiment (PMID 30789893)
- RAN (RAN, member RAS oncogene family): experiment (PMID 30789893)
- RANBP1 (RAN binding protein 1): experiment (PMID 30789893)
- WNT4 (Wnt family member 4): experiment (PMID 30789893)

Cell type: Pretubular aggregate cell, Fetal kidney
Papers: Single-cell transcriptomics reveals gene expression dynamics of human fetal kidney development. PLoS biology 2019 (PMID 30789893)
